Set: Luteal Cells
Species: Homo sapiens
Database: Enrichr library PanglaoDB Augmented 2021
Set type: marker genes of a cell type
Resource: https://panglaodb.se/

Genes (125):
PLS3 PTPN21 SYT7 PLIN5 S100A16 BCAR1 BOK PACSIN3 LHCGR DDAH1 RND3 MOCS1 SH3D19 ME1 CDC42EP4 MYO1B GPC6 NR2F6 ADCY6 SIX5 CITED4 PTPRU B4GALT2 CHPF PPP1R3C
SFRP4 AADAT AMOTL2 HSPB8 GYG2 CYP11A1 CDR2L SLC16A2 BHMT LGR4 TSPAN9 FKBP10 GAMT COL6A1 F10 PGAM1 RHBDF1 PPIC KIAA1217 TBC1D16 PRLR ECHS1 RORA AVPI1 DAG1
DAB2IP ERRFI1 MMP15 ASS1 TSPAN12 ALDH4A1 AKT1 PCYOX1 DHCR7 GALNT18 CASKIN2 GAPDH ADGRL2 PTPRF CD276 CPE RBFOX2 ITGB5 VWA1 SH3BP4 SDC1 MPDZ EPB41L1 AOX1 HSD3B1
BCAT1 CAP2 SLC39A14 LRP5 CNOT12 LAMB2 LRIG3 SMARCA1 SLC7A2 PEBP1 ADAMTS1 ZDHHC9 CHST3 SCARA3 TEAD1 CLDN12 CEP170B EPB41L4B GPT2 PLXNB1 OBSL1 GPC1 FERMT2 WFS1 RTKN
GNA11 MAGI1 EPHX2 CHKA YAP1 GNG12 SNX7 TEAD3 AIF1L FNDC4 KCTD3 EPDR1 UNC13B PMPCB EGFR ARHGEF17 PKDCC SYDE1 DHCR24 FKBP9 FKBP5 TMEM86A PC TMEM47 SHB
